hexokinase activity
Candida parapsilosis CDC317, Gene Ontology annotations

Catalysis of the reaction: ATP + D-hexose = ADP + D-hexose 6-phosphate.

Identifier: GO:0004396
Parent terms: is a phosphotransferase activity, alcohol group as acceptor; is a carbohydrate kinase activity
Child terms with annotated genes: glucokinase activity (1); fructokinase activity (2); mannokinase activity (2)
Aspect: molecular function
Evidence codes: IEA electronic annotation

Genes annotated directly (1):
- GLK1 (glucokinase): enables, IEA

Further genes annotated to more specific terms (1):
- HXK2 (hexokinase 2)
